Kinase: MAPK10 (mitogen-activated protein kinase 10)
Organism: Homo sapiens
Source: KEA3, mentha library
Content: binding partners from mentha

Interacting proteins (44):
WDR62, CCT2, DUSP16, CREBBP, CDKN2C, SH3BP5, DUSP1, MAP2K4, ARRB2, DDI1, LDHA, MAPK10, EZR, CCT6B, MAPK9, DUSP10, MAPK8IP2, CEP290, JUN, KIF26A, APP, MCL1, RELA, GCH1, ATF2,
HAX1, IMPDH2, GTF3C1, TP53, ARRB1, MSN, UNC119, CCT7, ELK1, MAPK8IP3, HDAC9, CDKN2A, TNIP1, HDAC1, PKMYT1, DDX5, RDX, PLIN2, CDKN1B
